# response to prostaglandin E

Organism: Rattus norvegicus
Source: Gene Ontology annotations
Aspect: biological process
Evidence codes: IDA direct assay; IEA electronic annotation; IEP expression pattern; ISO sequence orthology

Any process that results in a change in state or activity of a cell or an organism (in terms of movement, secretion, enzyme production, gene expression, etc.) as a result of a prostagladin E stimulus.

Genes annotated directly (15):
- A2m (alpha-2-macroglobulin): involved in, IEP PMID:6202298
- Aanat (aralkylamine N-acetyltransferase): involved in, IDA PMID:6268470
- Cyp27b1 (cytochrome P450, family 27, subfamily b, polypeptide 1): involved in, IDA PMID:3937586
- Gnai1 (G protein subunit alpha i1): involved in, ISO
- Gnaq (G protein subunit alpha q): involved in, IEA; ISO
- Gnas (GNAS complex locus): involved in, ISO
- Gnrh1 (gonadotropin releasing hormone 1): involved in, IEP PMID:3282935
- Oxt (oxytocin/neurophysin I prepropeptide): involved in, IEP PMID:19017254
- Ppp1r9b (protein phosphatase 1, regulatory subunit 9B): involved in, IEP PMID:23054057
- Ptger1 (prostaglandin E receptor 1): involved in, IEA; ISO
- Ptger4 (prostaglandin E receptor 4): involved in, IEP PMID:10800959; ISO
- Scn11a (sodium voltage-gated channel alpha subunit 11): involved in, ISO
- Serpina7 (serpin family A member 7): involved in, IEP PMID:970439
- Tgfbr1 (transforming growth factor, beta receptor 1): involved in, IEP PMID:12890451
- Tgfbr3 (transforming growth factor beta receptor 3): involved in, IEA; ISO

Further genes annotated to more specific terms (22):
- Acaca (acetyl-CoA carboxylase alpha)
- Adamts1 (ADAM metallopeptidase with thrombospondin type 1 motif, 1)
- Adcy6 (adenylate cyclase 6)
- Akap8 (A-kinase anchoring protein 8)
- Akt1 (AKT serine/threonine kinase 1)
- Ccl19 (C-C motif chemokine ligand 19)
- Ccl21 (C-C motif chemokine ligand 21)
- Ccr7 (C-C motif chemokine receptor 7)
- Fn1 (fibronectin 1)
- Igfbp7 (insulin-like growth factor binding protein 7)
- Mapk1 (mitogen activated protein kinase 1)
- P2ry4 (pyrimidinergic receptor P2Y4)
- P2ry6 (pyrimidinergic receptor P2Y6)
- Pax6 (paired box 6)
- Pparg (peroxisome proliferator-activated receptor gamma)
- Prkaa1 (protein kinase AMP-activated catalytic subunit alpha 1)
- Prkaa2 (protein kinase AMP-activated catalytic subunit alpha 2)
- Prkce (protein kinase C, epsilon)
- Ptger2 (prostaglandin E receptor 2)
- Ptger3 (prostaglandin E receptor 3)
- Sfrp1 (secreted frizzled-related protein 1)
- Tnfsf4 (TNF superfamily member 4)

Identifier: GO:0034695
Synonyms: response to prostaglandin E stimulus
Parent terms: is a response to prostaglandin; is a response to alcohol; is a response to ketone
Child terms with annotated genes: cellular response to prostaglandin E stimulus (23)
